Cruziohyla calcarifer: curated Gene Ontology annotations
Source: UniProt-GOA
Evidence codes: EXP inferred from experiment; IDA direct assay

extracellular region (cellular component, GO:0005576)
- A0A193H395 (Cruzioseptin-1): located in, EXP PMID:27321580; located in, IDA PMID:27321580
- A0A193H397 (Cruzioseptin-12): located in, EXP PMID:27321580; located in, IDA PMID:27321580
- C0HK10 (Cruzioseptin-14): located in, IDA PMID:27321580
- A0A193H365 (Cruzioseptin-7): located in, EXP PMID:27321580; located in, IDA PMID:27321580
- A0A193H2U2 (Cruzioseptin-4): located in, EXP PMID:27321580; located in, IDA PMID:27321580
- C0HK09 (Cruzioseptin-13): located in, IDA PMID:27321580
- A0A193H329 (Cruzioseptin-8): located in, EXP PMID:27321580; located in, IDA PMID:27321580
- C0HK11 (Cruzioseptin-15): located in, IDA PMID:27321580
- CZS-9 (Cruzioseptin-9): located in, IDA PMID:27321580; located in, EXP PMID:27321580
- C0HK08 (Cruzioseptin-10): located in, IDA PMID:27321580
- A0A193H2X2 (Cruzioseptin-3): located in, IDA PMID:27321580; located in, EXP PMID:27321580
- A0A193H356 (Cruzioseptin-5): located in, IDA PMID:27321580
- A0A193H396 (Cruzioseptin-6): located in, EXP PMID:27321580; located in, IDA PMID:27321580
- A0A193H362 (Cruzioseptin-2): located in, EXP PMID:27321580; located in, IDA PMID:27321580
- A0A193H361 (Cruzioseptin-11): located in, EXP PMID:27321580; located in, IDA PMID:27321580

defense response to Gram-negative bacterium (biological process, GO:0050829)
- A0A193H2X2: involved in, IDA PMID:27321580
- A0A193H362: involved in, IDA PMID:27321580
- A0A193H395: involved in, IDA PMID:27321580

defense response to Gram-positive bacterium (biological process, GO:0050830)
- A0A193H2X2: involved in, IDA PMID:27321580
- A0A193H362: involved in, IDA PMID:27321580
- A0A193H395: involved in, IDA PMID:27321580

defense response to fungus (biological process, GO:0050832)
- A0A193H2X2: involved in, IDA PMID:27321580
- A0A193H362: involved in, IDA PMID:27321580
- A0A193H395: involved in, IDA PMID:27321580
